GO term: protein binding (part 18 of 22)
Species: Mus musculus
Database: Gene Ontology annotations
Description: Binding to a protein.
Identifier: GO:0005515
Synonyms: protein amino acid binding
Parent terms: is a binding
Child terms with annotated genes: SNARE binding (113); opsonin binding (22); complement binding (26); farnesylated protein binding (1); G-protein alpha-subunit binding (43); fibronectin binding (40); p53 binding (76); opsin binding (5); dystroglycan binding (14); signaling receptor binding (1476); calmodulin binding (125); lamin binding (18); profilin binding (12); beta-catenin binding (115); cytoskeletal protein binding (1001); transcription factor binding (654); Wnt-protein binding (30); growth factor binding (144); enzyme binding (2388); protein domain specific binding (804); cytokine binding (146); clathrin binding (51); cyclin binding (35); hemoglobin binding (10); GTP-dependent protein binding (27); beta-2-microglobulin binding (26); kininogen binding (4); heat shock protein binding (155); translation initiation factor binding (38); G-protein beta-subunit binding (26); G-protein gamma-subunit binding (3); haptoglobin binding (4); ubiquitin-like protein binding (115); copper-dependent protein binding (3); GTPase activating protein binding (21); apolipoprotein binding (18); very-low-density lipoprotein particle binding (5); inhibin binding (5); nodal binding (5); co-receptor binding (12); histone binding (163); identical protein binding (2563); X11-like protein binding (1); ATP-dependent protein binding (12); laminin binding (32); proteoglycan binding (53); angiostatin binding (4); phosphatidylinositol 3-kinase binding (43); insulin binding (5); insulin receptor substrate binding (15); transmembrane transporter binding (179); S100 protein binding (14); bone sialoprotein binding (1); alpha-catenin binding (12); gamma-catenin binding (14); dynein light chain binding (12); dynein heavy chain binding (15); dynein intermediate chain binding (40); TRAIL binding (3); SMAD binding (87)
Aspect: molecular function
Further genes annotated only to more specific terms: 3836
Evidence codes: IDA direct assay; IGI genetic interaction; IMP mutant phenotype; IPI physical interaction; ISS sequence or structural similarity

Genes annotated directly, continued:
- Sgsm1: enables, IPI with Nr4a2 (has input Nr4a2) PMID:18784308; IPI with Rab9b PMID:25220469; IPI with Rab9 PMID:25220469
- Sgsm3 (small G protein signaling modulator 3): enables, IPI with UniProtKB:P08050 (occurs in gap junction) PMID:15709751; IPI with UniProtKB:P17302 PMID:15709751
- Sh2b1: enables, IPI with Pdgfrb PMID:10644978; IPI with Jak2 PMID:15121872; IPI with Jak2 PMID:16824542
- Sh2b2: enables, IPI with Insr (has input Insr) PMID:10196204; IPI with Kit (has input Kit) PMID:10872802; IPI with Fyn (has input Fyn) PMID:10872802; IPI with Syk (has input Syk) PMID:10872802; 4 more
- Sh2b3: enables, IPI with Kit (has input Kit) PMID:11805142
- Sh2d1a: enables, IPI with Slamf1 (has input Slamf1) PMID:10970095; IPI with Slamf1 PMID:16847311; IPI with Slamf1 PMID:19151721
- Sh2d1b1 (SH2 domain containing 1B1): enables, IPI with Cd244a (occurs in natural killer cell; has input Cd244a) PMID:16127454; IPI with Lck (has input Lck) PMID:16425036; IPI with Hck (has input Hck) PMID:16425036; IPI with Fgr (has input Fgr) PMID:16425036; 4 more
- Sh2d1b2: enables, IPI with Cd244a (occurs in natural killer cell; has input Cd244a) PMID:16127454; IPI with Lck (has input Lck) PMID:16425036; IPI with Hck (has input Hck) PMID:16425036; IPI with Fgr (has input Fgr) PMID:16425036; 4 more
- Sh2d2a: enables, IPI with Lck PMID:10553045
- Sh2d3c: enables, IPI with Nedd9 PMID:20956287
- Sh2d5: enables, IPI with UniProtKB:P11274 PMID:25331951; IPI with Bcr PMID:25331951
- Sh3bgrl2: enables, IPI with Irf8 (has input Irf8) PMID:25331958
- Sh3bp2: enables, IPI with UniProtKB:Q9H2K2 PMID:22153076; IPI with UniProtKB:Q9H2K2 PMID:22153077
- Sh3d19: enables, IPI with Sh3yl1 PMID:12615363
- Sh3gl1: enables, IPI with PR:P45481 (occurs in oral region; has input PR:P45481) PMID:15752756; IPI with Fau PMID:19796172
- Sh3gl2: enables, IPI with UniProtKB:Q925Q9 PMID:16164598; IPI with Dennd1a PMID:17182770; IPI with PR:Q8CHC4 (has input PR:Q8CHC4) PMID:18093523; IPI with Dnm1 (has input Dnm1) PMID:19481455; 3 more
- Sh3gl3: enables, IPI with Mta1 (has input Mta1) PMID:15978591
- Sh3glb1: enables, IPI with Dnm1 (has input Dnm1) PMID:12456676; IPI with PR:P42859 (has input PR:P42859) PMID:12456676; IPI with Amph (has input Amph) PMID:12456676; IPI with Bax (has input Bax) PMID:16227588; 2 more
- Sh3kbp1: enables, IPI with Cbl (has input Cbl) PMID:11152963; IPI with Grb2 (has input Grb2) PMID:11152963; IPI with Shkbp1 (has input Shkbp1) PMID:11152963; IPI with Dlg4 PMID:20551902; 2 more
- Sh3pxd2a: enables, IPI with Cyba PMID:19755709
- Sh3rf1 (SH3 domain containing ring finger 1): enables, IPI with UniProtKB:Q8IUQ4 PMID:16230351; IPI with Bnip3l PMID:17095503; IPI with Rac1 PMID:22959435; IPI with Mapk8ip1 PMID:23963642
- Sh3tc2: enables, IPI with Erbb2 (has input Erbb2) PMID:23553667
- Sh3yl1 (Sh3 domain YSC-like 1): enables, IPI with Sh3d19 PMID:12615363
- Shank1: enables, IPI with Grid2 (occurs in synaptic membrane) PMID:15207857; IPI with Tsc1 PMID:21653829; ISS
- Shank2: enables, IPI with Grid2 (occurs in dendritic spine; occurs in synaptic membrane; occurs in plasma membrane) PMID:15207857; IPI with Caskin1 PMID:31727973
- Shank3: enables, IPI with Ret (has input Ret) PMID:15569713; IPI with Grb2 (has input Grb2) PMID:15569713; IPI with Gria1 PMID:16606358; IPI with Baiap2 (occurs in postsynaptic density; occurs in neuron projection) PMID:28469556; 15 more
- Sharpin (SHANK-associated RH domain interacting protein): enables, IPI with Eya2 PMID:20956555; IPI with Eya1 PMID:20956555; IPI with Rnf31 PMID:21455180; IPI with Rnf31 PMID:21455181; 1 more
- Shc1: enables, IPI with Grb2 PMID:10748054; IPI with Grb2 PMID:11259577; IPI with Inppl1 (has input Inppl1) PMID:14502564; IPI with Amd1 PMID:15102471; 13 more
- Shc3: enables, IPI with App (has input App) PMID:11877420; IPI with App PMID:11877420; IPI with Grin2b (has input Grin2b) PMID:15716419
- Shcbp1: enables, IPI with Shc1 PMID:15102471; IPI with Trim71 PMID:22508726; IPI with Shc1 (has input Shc1) PMID:25153088
- Shcbp1l (Shc SH2-domain binding protein 1-like): enables, IPI with Rabl2 (occurs in testis; has input Rabl2) PMID:23055941; IPI with Hspa2 PMID:24557841
- Shh: enables, IPI with Ptch1 PMID:10500113; IPI with UniProtKB:C0HL13 PMID:11964399; IPI with Cdon (has input Cdon) PMID:17086203; IPI with Boc (has input Boc) PMID:17086203; 9 more
- Shisa7: enables, IPI with Dlg4 PMID:29199957
- Shkbp1: enables, IPI with Grb2 (has input Grb2) PMID:11152963; IPI with Sh3kbp1 (has input Sh3kbp1) PMID:11152963; IPI with UniProtKB:Q9JJ40 PMID:16054660; IPI with Sh3kbp1 PMID:21830225
- Shoc1: enables, IPI with UniProtKB:Q8IYF3 PMID:29742103; IPI with 1700028K03Rik PMID:30746471
- Shroom2: enables, IPI with Myo7a (has input Myo7a) PMID:17666436
- Shtn1: enables, IPI with Kif20b (has input Kif20b) PMID:23864681
- Siah1a: enables, IPI with Dab1 PMID:12646221; IPI with UniProtKB:Q27934 PMID:16615911
- Siah2: enables, IPI with Akap1 PMID:18323779; IPI with UniProtKB:P10275 PMID:23518348; IPI with UniProtKB:Q13227 PMID:26070566
- Sidt2: enables, IPI with Lamp2 PMID:27046251
- Siglec1 (sialic acid binding Ig-like lectin 1, sialoadhesin): enables, IPI with Spn (has input Spn) PMID:11238599; IPI with PR:Q62170 (has input PR:Q62170) PMID:11238599
- Siglec15: enables, IPI with Tyrobp (has input Tyrobp) PMID:22451653
- Siglece: enables, IPI with Ptpn6 (has input Ptpn6) PMID:11171044; IPI with Tlr4 PMID:25187624
- Siglecg (sialic acid binding Ig-like lectin G): enables, IPI with Cd24a PMID:19264983; IPI with Rigi (occurs in cytoplasm) PMID:23374343
- Sigmar1: enables, IPI with UniProtKB:G3I8R9 PMID:17981125; IPI with Kcna2 (occurs in plasma membrane) PMID:23332758; IPI with Rnf112 PMID:26792191
- Sik1: enables, IPI with Srebf1 PMID:19244231
- Sik2: enables, IPI with Cdk5r1 PMID:24561619
- Sik3: enables, IPI with Hdac4 (has input Hdac4) PMID:22318228
- Sim1: enables, IPI with Arnt PMID:20211142; IPI with Arnt2 (has input Arnt2) PMID:27782878; IPI with Arnt PMID:27782878; IPI with Arnt2 PMID:27782878; 1 more
- Sim2: enables, IPI with Arnt (has input Arnt) PMID:11782478
- Sin3a: enables, IPI with Hdac7 (has input Hdac7) PMID:10640276; IPI with UniProtKB:Q13127 PMID:10734093; IPI with UniProtKB:Q05195 PMID:11101889; IPI with Phf12 (has input Phf12) PMID:11390640; 41 more
- Sin3b: enables, IPI with Suds3 PMID:11909966; IPI with Cry1 PMID:15226430; IPI with Suds3 (has input Suds3) PMID:15489224; IPI with Mnt (has input Mnt) PMID:16103876; 10 more
- Sinhcaf: enables, IPI with Sin3a, Ogt PMID:28554894
- Sirpa: enables, IPI with Btla (has input Btla) PMID:12796776; IPI with Cd47 (has input Cd47) PMID:14634079; IPI with Cd300lf (has input Cd300lf) PMID:14662855
- Sirt1: enables, IPI with UniProtKB:P04637 PMID:11672523; IPI with Pparg PMID:15175761; IPI with UniProtKB:Q12778 PMID:15220471; IPI with Ppargc1a PMID:15716268; 30 more
- Sirt2: enables, IPI with Foxo3 PMID:17521387; IPI with Foxo1 PMID:19037106; IPI with UniProtKB:O14965 (occurs in centrosome) PMID:22014574; IPI with Cdc20 PMID:22014574; 1 more
- Sirt3: enables, IPI with Aldh2 PMID:21720390; IPI with Polrmt, Foxo3 (part of cellular response to glucose starvation) PMID:23283301; IPI with Cers1 PMID:26620563; IPI with Cers6 PMID:26620563; 1 more
- Sirt4: enables, IPI with Glud1 (has input Glud1) PMID:16959573; IPI with Mlycd PMID:23746352
- Sirt5: enables, IPI with Cps1 (occurs in mitochondrial matrix) PMID:19410549
- Sirt7: enables, IPI with Gabpb1 PMID:25200183
- Six1 (sine oculis-related homeobox 1): enables, IPI with Eya1 PMID:11734542; IPI with Eya3 PMID:12215533; IPI with Eya1 PMID:15141091; IPI with UniProtKB:P12755 PMID:19008232; 5 more
- Six2: enables, IPI with Eya1 PMID:11734542; IPI with Eya3 PMID:12215533; IPI with Eya1 PMID:20956555
- Six3: enables, IPI with Tle5 (has input Tle5) PMID:12050133; IPI with Tle4 (has input Tle4) PMID:12050133; IPI with UniProtKB:P16371 PMID:12050133; IPI with Tle5 (occurs in nucleus) PMID:12050133; 5 more
- Six4: enables, IPI with Eya3 PMID:12215533; IPI with Kdm6a PMID:20300060
- Six6: enables, IPI with Tle5 (has input Tle5) PMID:12050133; IPI with Tle4 (has input Tle4) PMID:12050133
- Skap1: enables, IPI with Fyb1 (has input Fyb1) PMID:17403904; IPI with Apbb1ip (has input Apbb1ip) PMID:17403904
- Skap2: enables, IPI with UniProtKB:Q9Y2R2 PMID:21719704
- Ski (ski proto-oncogene): enables, IPI with Gli3 (has input Gli3) PMID:12435627; IPI with Satb2 PMID:22334647; IPI with Smad4 PMID:29072299
- Skic8 (SKI8 subunit of superkiller complex): enables, IPI with Phf5a PMID:27749823
- Skil: enables, IPI with UniProtKB:Q96A23 PMID:12522145; IPI with Fzr1 (has input Fzr1) PMID:17215516
- Skor1 (SKI family transcriptional corepressor 1): enables, IPI with Zbtb16 (has input Zbtb16) PMID:15528197; IPI with Lbx1 (has input Lbx1) PMID:15528197; IPI with Lbx1 PMID:15528197
- Skp1: enables, IPI with Fbxw11 PMID:11896578; IPI with Fbxo25 PMID:16714087; IPI with Fbxw8 (has input Fbxw8) PMID:16880526; IPI with Cul1 (has input Cul1) PMID:16880526; 10 more
- Skp2: enables, IPI with Phb2 (has input Phb2) PMID:17785450; IPI with Rbx1 (has input Rbx1) PMID:19398581; IPI with Skp1 (has input Skp1) PMID:19398581; IPI with Cul1 (has input Cul1) PMID:19398581; 1 more
- Sla: enables, IPI with Nde1 PMID:11163258
- Sla2 (Src-like-adaptor 2): enables, IPI with UniProtKB:P20963 PMID:11891219; IPI with UniProtKB:P43403 PMID:11891219; IPI with UniProtKB:P43403 PMID:12024036; IPI with UniProtKB:Q9ULV8 PMID:12024036; 2 more
- Slamf1: enables, IPI with Sh2d1a (has input Sh2d1a) PMID:10970095; IPI with PR:O35324 (has input PR:O35324) PMID:16425036; IPI with Sh2d1b2 (has input Sh2d1b2) PMID:16425036; IPI with Sh2d1a PMID:16847311; 7 more
- Slamf7: enables, IPI with Sh2d1b2 (has input Sh2d1b2) PMID:19151721; IPI with UniProtKB:O35324 PMID:19151721; IPI with UniProtKB:P06241 PMID:19151721
- Slbp: enables, IPI with Fbxo30 PMID:30980108
- Slc12a1: enables, IPI with Oxsr1 (has input Oxsr1) PMID:12386165; IPI with Stk39 (has input Stk39) PMID:12386165; IPI with PR:000044370 (has input PR:000044370) PMID:24133122; IPI with PR:G1JLS7 (has input PR:G1JLS7) PMID:24133122; 1 more
- Slc12a2: enables, IPI with Oxsr1 (has input Oxsr1) PMID:12386165; IPI with Stk39 PMID:12386165; IPI with Mapk14 PMID:14563843; IPI with Stk39 PMID:14563843
- Slc12a3: enables, IPI with Il18r1 PMID:26099046
- Slc12a5: enables, IPI with Slc12a5 (has input Slc12a5) PMID:19307176
- Slc12a6: enables, IPI with Oxsr1 (has input Oxsr1) PMID:12386165; IPI with Stk39 (has input Stk39) PMID:12386165; IPI with Stk39 PMID:12386165
- Slc16a1 (solute carrier family 16 (monocarboxylic acid transporters), member 1): enables, IPI with Bsg PMID:21792931
- Slc18a2: enables, IPI with Syngr3 PMID:19357284
- Slc18a3: enables, IPI with UniProtKB:Q92503 PMID:17092608
- Slc19a2: enables, IPI with Tmem63b PMID:39217145
- Slc1a1: enables, IPI with Hccs PMID:16858406; IPI with Cav1 PMID:17715130; IPI with Cav2 PMID:17715130; IPI with Arl6ip5 PMID:18684713; 3 more
- Slc1a3: enables, IPI with Septin2 (has input Septin2) PMID:14723703
- Slc22a12: enables, IPI with Pdzk1 PMID:14531806
- Slc22a17: enables, IPI with Lcn2 PMID:16377569
- Slc25a37: enables, IPI with Abcb10 PMID:19805291; IPI with Fech PMID:20427704
- Slc25a4: enables, IPI with Arl2bp PMID:11809823; IPI with Timm44 PMID:31618756
- Slc25a5: enables, IPI with Timm44 PMID:31618756
- Slc26a3: enables, IPI with Cftr PMID:21976599; IPI with Nherf1 PMID:21976599; IPI with Slc26a6 PMID:21976599; IPI with Nherf4 PMID:22627094
- Slc26a4: enables, IPI with Iqgap1 PMID:35601831
- Slc26a5 (solute carrier family 26, member 5): enables, IPI with Sptbn5 (has input Sptbn5) PMID:18796539; IPI with Spag6l (occurs in cochlea; has input Spag6l) PMID:25748314
- Slc26a6: enables, IPI with UniProtKB:Q5T2W1 PMID:16141316; IPI with UniProtKB:Q865P3 PMID:16141316; IPI with Cftr PMID:21976599; IPI with Nherf1 PMID:21976599; 2 more
- Slc27a1: enables, IPI with Eprs1 PMID:28178239
- Slc2a1 (solute carrier family 2 (facilitated glucose transporter), member 1): enables, IPI with Myo6 (has input Myo6) PMID:15975910; IPI with Gipc1 (has input Gipc1) PMID:15975910; IPI with Tert (occurs in myoblast; has input Tert) PMID:24970747; IPI with Smim43 PMID:35810171; 1 more
- Slc2a12 (solute carrier family 2 (facilitated glucose transporter), member 12): enables, IPI with Tert (occurs in myoblast; has input Tert) PMID:24970747
- Slc2a3: enables, IPI with Smim43 PMID:35810171; IPI with Smim43 (occurs in membrane) PMID:35810171
- Slc2a4: enables, IPI with Flot1 (occurs in cell of skeletal muscle; has input Flot1) PMID:16455755; IPI with Esyt1 PMID:19255425; IPI with Tert (occurs in myoblast; has input Tert) PMID:24970747; IPI with Syngr2 (has input Syngr2) PMID:26629404; 3 more
- Slc30a10: enables, IPI with Slc30a2 PMID:26728129
- Slc30a2: enables, IPI with Slc30a10 PMID:26728129
- Slc31a1 (solute carrier family 31, member 1): enables, IPI with Slc31a2 (has input Slc31a2) PMID:24167251
- Slc31a2: enables, IPI with Slc31a1 (has input Slc31a1) PMID:24167251
- Slc34a1: enables, IPI with Nherf4 PMID:11099500; IPI with Nherf1 (occurs in metanephros; has input Nherf1) PMID:12606316; IPI with Tmem174 PMID:35459732
- Slc35d3: enables, IPI with Drd1 (has input Drd1) PMID:24550737
- Slc37a3: enables, IPI with Atraid PMID:29745899
- Slc39a10: enables, IPI with Slc39a6 PMID:27274087; IPI with Ncam1, Slc39a6 PMID:28098160; IPI with Slc39a6 PMID:28098160; IPI with Slc39a6, Gsk3b PMID:28098160
- Slc39a6: enables, IPI with Slc39a10 PMID:27274087; IPI with Ncam1, Slc39a10 PMID:28098160; IPI with Slc39a10 PMID:28098160; IPI with Slc39a10, Gsk3b PMID:28098160
- Slc39a7: enables, IPI with Tnfrsf1a PMID:15102471
- Slc39a9 (solute carrier family 39 (zinc transporter), member 9): enables, IPI with Gna11 PMID:26208885
- Slc3a1 (solute carrier family 3, member 1): enables, IPI with Slc7a9 PMID:12167606; IPI with Slc7a15 (has input Slc7a15) PMID:15757906; IPI with Slc7a13 (occurs in apical plasma membrane) PMID:26739563
- Slc3a2: enables, IPI with Slc7a10 (has input Slc7a10) PMID:10734121; IPI with Rabl2 (occurs in testis; has input Rabl2) PMID:23055941; IPI with Slc7a5 PMID:9915839
- Slc40a1: enables, IPI with UniProtKB:O60674 PMID:19234114; IPI with Stat3 (occurs in macrophage; has input Stat3) PMID:20530874; IPI with App PMID:20817278
- Slc44a2: enables, IPI with Rabl2 (occurs in testis; has input Rabl2) PMID:23055941
- Slc45a2: enables, IPI with Tyrp1 PMID:35469906
- Slc4a1 (solute carrier family 4 (anion exchanger), member 1): enables, IPI with Pfdn6 (has input Pfdn6) PMID:11591653; IPI with Slc4a1ap PMID:9422766
- Slc4a1ap (solute carrier family 4 (anion exchanger), member 1, adaptor protein): enables, IPI with Slc4a1 (has input Slc4a1) PMID:9422766
- Slc4a4: enables, IPI with Ca4 PMID:14567693; IPI with Ca2 PMID:15218065; IPI with Ahcyl1 (occurs in cerebellum; has input Ahcyl1) PMID:16769890; IPI with Ahcyl1 PMID:19033647
- Slc4a7: enables, IPI with Ush1c PMID:16301216
- Slc51a: enables, IPI with Slc51b (has input Slc51b) PMID:17650074; IPI with Slc51b PMID:17650074
- Slc51b: enables, IPI with Slc51a (has input Slc51a) PMID:17650074; IPI with Slc51a PMID:17650074
- Slc52a3: enables, IPI with Trip13 (has input Trip13) PMID:11591653
- Slc5a2 (solute carrier family 5 (sodium/glucose cotransporter), member 2): enables, IPI with Hnf1a PMID:11269503
- Slc5a3: enables, IPI with Kcnq1 PMID:24595108; IPI with Kcne2 PMID:24595108
- Slc5a7: enables, IPI with UniProtKB:P05067 PMID:17709753
- Slc6a18: enables, IPI with Cltrn (occurs in metanephros; has input Cltrn) PMID:17167413
- Slc6a19: enables, IPI with Cltrn (occurs in metanephros; has input Cltrn) PMID:17167413; IPI with Ace2 PMID:19185582
- Slc6a20b: enables, IPI with Cltrn (occurs in metanephros; has input Cltrn) PMID:17167413; IPI with Cltrn PMID:17167413
- Slc6a3: enables, IPI with Septin4 PMID:17296554; IPI with Syngr3 PMID:19357284; IPI with Snca PMID:22163275; IPI with UniProtKB:P37840 PMID:22163275
- Slc6a4: enables, IPI with Patj PMID:17452640; IPI with Nos1 PMID:17452640; IPI with Itgb3 PMID:29038237
- Slc7a1: enables, IPI with Ass1 PMID:22081021
- Slc7a10: enables, IPI with Slc3a2 (has input Slc3a2) PMID:10734121
- Slc7a13: enables, IPI with Slc3a1 (occurs in apical plasma membrane) PMID:26739563
- Slc7a15: enables, IPI with Slc3a1 (has input Slc3a1) PMID:15757906; IPI with UniProtKB:Q07837 PMID:15757906
- Slc7a5: enables, IPI with Slc3a2 PMID:9915839
- Slc7a9: enables, IPI with Slc3a1 PMID:12167606; IPI with UniProtKB:P41350 PMID:16358225
- Slc8a1: enables, IPI with Atp1a2 (occurs in heart; has input Atp1a2) PMID:15485817; IPI with Atp1a1 (occurs in heart; has input Atp1a1) PMID:15485817; IPI with Nr0b1 PMID:17093407; IPI with Nanog PMID:17093407
- Slc9c1: enables, IPI with Adcy10 PMID:17517652; IPI with Tmem217 PMID:41091759
- Slf1: enables, IPI with UniProtKB:Q9NS91 PMID:15632077
- Slfn1: enables, IPI with Dnajb6 (has input Dnajb6) PMID:18373498
- Slit2: enables, IPI with Dag1 (occurs in future spinal cord; has input Dag1) PMID:23217742
- Slitrk1: enables, IPI with UniProtKB:P11627 PMID:36085162; IPI with UniProtKB:P11627, Dnm1, Nfasc PMID:36085162; IPI with Nfasc PMID:36085162
- Slitrk2: enables, IPI with Ptprd PMID:25989451
- Slitrk3: enables, IPI with Ptprd (occurs in neuron; occurs in hippocampus; has input Ptprd) PMID:29107521; IPI with Nlgn2 (has input Nlgn2) PMID:29107521
- Slitrk4: enables, IPI with Ptprd PMID:25989451
- Slk: enables, IPI with Ldb2 PMID:19675209; IPI with Ldb1 PMID:19675209; IPI with Lmo4 PMID:25882817
- Slmap: enables, IPI with Wasf2 PMID:15102471
- Sln: enables, IPI with Atp2a2 PMID:27923914
- Slpi: enables, IPI with Grn PMID:12526812
- Slurp1: enables, IPI with Plau (has input Plau) PMID:25168896; IPI with Plau PMID:25168896
- Slxl1 (Slx-like 1): enables, IPI with Dkkl1 (occurs in sperm; has input Dkkl1) PMID:21698294
- Smad1: enables, IPI with Zfp128 (has input Zfp128) PMID:12370310; IPI with Ecsit (has input Ecsit) PMID:14633973; IPI with Men1 (has input Men1) PMID:15150273; IPI with Btg2 (has input Btg2) PMID:15542835; 9 more
- Smad2: enables, IPI with Sf3b2 (has input Sf3b2) PMID:14651998; IPI with Pex6 (has input Pex6) PMID:14651998; IPI with Zmym2 (has input Zmym2) PMID:14651998; IPI with Eif4enif1 (has input Eif4enif1) PMID:14651998; 11 more
- Smad3 (SMAD family member 3): enables, IPI with Myod1 (has input Myod1) PMID:11711431; IPI with Sptbn1 (has input Sptbn1) PMID:12543979; IPI with Pknox1 (has input Pknox1) PMID:14764653; IPI with Pbx1 (has input Pbx1) PMID:14764653; 24 more
- Smad4: enables, IPI with Sptbn1 (occurs in fibroblast; has input Sptbn1) PMID:12543979; IPI with Pknox1 (has input Pknox1) PMID:14764653; IPI with Pbx1 (has input Pbx1) PMID:14764653; IPI with Purb (has input Purb) PMID:15282343; 13 more
- Smad5: enables, IPI with Men1 (has input Men1) PMID:15150273; IPI with Hoxa13 PMID:16087734; IPI with Zc3h3 (has input Zc3h3) PMID:16115198; IPI with Tmem119 (has input Tmem119) PMID:21239498
- Smad6: enables, IPI with Axin1 (has input Axin1) PMID:16601693; IPI with Axin1 PMID:16601693; IPI with Bmpr1b PMID:17118358; IPI with Prmt1 PMID:17118358; 2 more
- Smad7: enables, IPI with Axin1 (has input Axin1) PMID:16601693; IPI with Axin2 (has input Axin2) PMID:16601693; IPI with Axin1 PMID:16601693; IPI with Sirt1 PMID:17098745; 1 more
- Smad9: enables, IPI with Tob1 (has input Tob1) PMID:11163184; IPI with Btg2 (has input Btg2) PMID:15542835
- Smap1: enables, IPI with Smap2 (occurs in cytoplasm) PMID:26296315
- Smap2: enables, IPI with Smap1 (occurs in cytoplasm) PMID:26296315
- Smarca1: enables, IPI with Cecr2 PMID:34197713
- Smarca2: enables, IPI with Actl6b (has input Actl6b) PMID:12368262; IPI with Actl6b (has input Actl6b) PMID:12437990; IPI with Cebpa PMID:15107404; IPI with Srebf1 (has input Srebf1) PMID:17074803; 1 more
- Smarca4: enables, IPI with Actl6b (has input Actl6b) PMID:12368262; IPI with UniProtKB:P06400 PMID:12434308; IPI with Brwd1 (has input Brwd1) PMID:12889071; IPI with Arid1a (occurs in embryo; has input Arid1a) PMID:16287714; 43 more
- Smarca5: enables, IPI with Baz1b PMID:11980720; IPI with UniProtKB:Q91YE5 PMID:16085498; IPI with Maf PMID:16675956; IPI with Baz1b PMID:19092802; 2 more
- Smarcb1: enables, IPI with Arid1a (occurs in embryo; has input Arid1a) PMID:16287714; IPI with Smarce1 (occurs in embryo; has input Smarce1) PMID:16287714; IPI with Smarcc1 (occurs in embryo; has input Smarcc1) PMID:16287714; IPI with Smarca4 (occurs in embryo; has input Smarca4) PMID:16287714; 3 more
- Smarcc1: enables, IPI with Arid1a (occurs in embryo; has input Arid1a) PMID:16287714; IPI with Smarce1 (occurs in embryo; has input Smarce1) PMID:16287714; IPI with Smarca4 (occurs in embryo; has input Smarca4) PMID:16287714; IPI with Smarcb1 (occurs in embryo; has input Smarcb1) PMID:16287714; 9 more
- Smarcc2: enables, IPI with Kdm6b PMID:21095589; IPI with Eya1 (has input Eya1) PMID:22513373; IPI with Six1 (has input Six1) PMID:22513373
- Smarcd1: enables, IPI with Smarcc1 (occurs in nucleus) PMID:17255092; IPI with Trp53 PMID:18303029; IPI with Chfr (has input Chfr) PMID:22285184; IPI with Tbx1 (occurs in nucleus) PMID:22438823; 2 more
- Smarcd3: enables, IPI with Gata4 (has input Gata4) PMID:15525990; IPI with Rbpj PMID:17210915; IPI with Notch1 PMID:17210915; IPI with Myod1 PMID:22068056; 1 more
- Smarce1: enables, IPI with Arid1a (occurs in embryo; has input Arid1a) PMID:16287714; IPI with Smarcc1 (occurs in embryo; has input Smarcc1) PMID:16287714; IPI with Smarca4 (occurs in embryo; has input Smarca4) PMID:16287714; IPI with Smarcb1 (occurs in embryo; has input Smarcb1) PMID:16287714; 2 more
- Smc1a: enables, IPI with Rad21, Smc3 PMID:10375619; IPI with Cep290 PMID:16632484; IPI with Atrx PMID:20159591; IPI with Mecp2 PMID:20159591
- Smc1b (structural maintenance of chromosomes 1B): enables, IPI with Smc3 (has input Smc3) PMID:11564881; IPI with Sycp3 (has input Sycp3) PMID:12759374; IPI with Rec8 (has input Rec8) PMID:12759374; IPI with Smc3 (has input Smc3) PMID:12759374
- Smc2: enables, IPI with Wasf2 PMID:15102471; IPI with Smc4 (has input Smc4) PMID:20139420
- Smc3: enables, IPI with Rad21, Smc1a PMID:10375619; IPI with Sycp3 (has input Sycp3) PMID:12759374; IPI with Rec8 (has input Rec8) PMID:12759374; IPI with Smc1b (has input Smc1b) PMID:12759374; 1 more
- Smc4: enables, IPI with Smc2 (has input Smc2) PMID:20139420; IPI with Yy1 PMID:23531880
- Smchd1: enables, IPI with Lrif1 PMID:26391951
- Smcr8: enables, IPI with C9orf72 PMID:27875531; IPI with Dlg4 PMID:31651360
- Smim43: enables, IPI with Slc2a1 (occurs in membrane) PMID:35810171; IPI with Slc2a3 (occurs in membrane) PMID:35810171
- Smn1: enables, IPI with UniProtKB:P03134 (occurs in Cajal body) PMID:11907229; IPI with Copa (has input Copa) PMID:21300694; IPI with Zpr1 PMID:22422766; IPI with UniProtKB:P35637 (occurs in nucleus; occurs in cytoplasm) PMID:23681068; 1 more
- Smo (smoothened, frizzled class receptor): enables, IPI with Drc4 PMID:21659505; IPI with UniProtKB:B7ZNG0 PMID:25644602; IPI with Dlg5, Sdcbp PMID:25644602; IPI with Tmed2 (occurs in Golgi apparatus; has input Tmed2) PMID:35353806
- Smpd3: enables, IPI with UniProtKB:O75530 PMID:20080539; IPI with UniProtKB:P10809 (occurs in intracellular anatomical structure) PMID:23840630
- Smpdl3b: enables, IPI with Tlr7 PMID:26095358; IPI with Tlr8 PMID:26095358; IPI with Tlr9 PMID:26095358; IPI with Tlr4 PMID:26095358
- Smtnl1: enables, IPI with UniProtKB:P04268 PMID:20627103
- Smurf1: enables, IPI with UniProtKB:P03316 PMID:22020285; IPI with Irf3 PMID:37330913
- Smurf2: enables, IPI with UniProtKB:O14641 PMID:19379695
- Smyd1: enables, IPI with Hdac1 (has input Hdac1) PMID:11923873; IPI with Hdac3 (has input Hdac3) PMID:11923873; IPI with Hdac2 (has input Hdac2) PMID:11923873
- Smyd2: enables, IPI with Hdac1 PMID:16805913; IPI with Sin3a PMID:16805913; IPI with UniProtKB:P04637 PMID:17108971; IPI with Helz PMID:20305823
- Smyd3: enables, IPI with Brd4 (has input Brd4) PMID:23752591; IPI with UniProtKB:O60885 PMID:23752591
- Smyd5: enables, IPI with Cbx5 PMID:28250819; IPI with Ehmt2 PMID:28250819
- Snai1: enables, IPI with Wtip PMID:18331720; IPI with Ajuba PMID:18331720; IPI with Limd1 PMID:18331720; IPI with UniProtKB:P09874 PMID:21577210
- Snai2: enables, IPI with Wtip PMID:18331720; IPI with Ajuba PMID:18331720; IPI with Limd1 PMID:18331720
- Snap23: enables, IPI with Stx4a (has input Stx4a) PMID:10394363; IPI with Stxbp5 (has input Stxbp5) PMID:12832401; IPI with Stx3 (has input Stx3) PMID:18505797; IPI with Anxa2 PMID:24357721; 3 more
- Snap25: enables, IPI with UniProtKB:P32851 PMID:16565726; IPI with Vamp2 PMID:16565726; IPI with UniProtKB:Q155P7 (occurs in trans-Golgi network; occurs in perinuclear region of cytoplasm; occurs in cytoplasm; occurs in recycling endosome) PMID:16672379; IPI with Otof PMID:17055430; 28 more
- Snap91: enables, IPI with UniProtKB:P62944 PMID:10428863; IPI with UniProtKB:Q0VCK5 PMID:10428863
- Snapin: enables, IPI with Bloc1s1 (has input Bloc1s1) PMID:15102850; IPI with Bloc1s3 (has input Bloc1s3) PMID:15102850; IPI with Bloc1s2 (has input Bloc1s2) PMID:15102850; IPI with Dtnbp1 PMID:16980328; 5 more
- Snca: enables, IPI with Septin4 PMID:17296554; IPI with Slc6a3 PMID:22163275; IPI with Abl1 PMID:24412932; IPI with Rab8a PMID:24983211; 3 more
- Sncg: enables, IPI with Myoc PMID:16392033
- Snd1: enables, IPI with Piwil1 (occurs in testis; has input Piwil1) PMID:20937909; IPI with Mtdh PMID:24981741
- Snhg15: enables, IPI with Sugt1 (has input Sugt1) PMID:32483152
- Snorc: enables, IPI with Fgf2 PMID:28323137
- Snord60: enables, IPI with Nop56 (has input Nop56) PMID:24174535; IPI with Fbl (has input Fbl) PMID:24174535
- Snrpb: enables, IPI with Wbp4 (has input Wbp4) PMID:9724750
- Snrpb2: enables, IPI with N4bp2l2 (has input N4bp2l2) PMID:18360097
- Snta1: enables, IPI with Dtnb PMID:10893187; IPI with Grb2 PMID:11551227; IPI with Kcnj10 (has input Kcnj10) PMID:15310750; IPI with UniProtKB:P25100 PMID:16533813; 4 more
- Sntb1: enables, IPI with Dtnb PMID:10893187; IPI with Kcnj10 (has input Kcnj10) PMID:15310750; IPI with UniProtKB:P25100 PMID:16533813
- Sntb2: enables, IPI with Mast1 PMID:10404183; IPI with Dtnb PMID:10893187; IPI with Kcnj10 (has input Kcnj10) PMID:15310750
- Sntg2: enables, IPI with UniProtKB:P25100 PMID:16533813
- Snw1: enables, IPI with Daxx (has input Daxx) PMID:15878163; IPI with Atp1b4 PMID:17592128; IPI with UniProtKB:Q9UN42 PMID:17592128
- Snx1 (sorting nexin 1): enables, IPI with Rasl11b (has input Rasl11b) PMID:15239668; IPI with Psd PMID:24261326
- Snx17: enables, IPI with Ldlr (has input Ldlr) PMID:12169628; IPI with Lrp8 (has input Lrp8) PMID:12169628
- Snx18: enables, IPI with UniProtKB:P48023 PMID:17761170; IPI with Wasl (has input Wasl) PMID:21339182
- Snx27: enables, IPI with Grin2c (occurs in brain; has input Grin2c) PMID:21300787; IPI with Abcc4 (occurs in metanephros; has input Abcc4) PMID:22411990; IPI with Abcc4 (occurs in bone marrow; has input Abcc4) PMID:22411990
- Snx3: enables, IPI with Tfrc (has input Tfrc) PMID:23416069; IPI with Abcb10 (has input Abcb10) PMID:23416069
- Snx5 (sorting nexin 5): enables, IPI with UniProtKB:P0DJI4 PMID:26118995
- Snx7 (sorting nexin 7): enables, IPI with Psd PMID:24261326
- Snx9: enables, IPI with Insr (has input Insr) PMID:12917015; IPI with Igf1r (has input Igf1r) PMID:12917015; IPI with UniProtKB:Q01968 PMID:25107275
- Socs1: enables, IPI with Pim2 (has input Pim2) PMID:11854514; IPI with Trim8 PMID:12163497; IPI with Insr (has input Insr) PMID:15169905; IPI with Jak2 (has input Jak2) PMID:9202126
- Socs2: enables, IPI with Prkca PMID:31578312; IPI with Arel1 PMID:31578312
- Socs3: enables, IPI with Insr (has input Insr) PMID:15169905; IPI with Elob (has input Elob) PMID:15601820; IPI with Eloc (has input Eloc) PMID:15601820; IPI with Cul5 (has input Cul5) PMID:15601820; 4 more
- Socs5: enables, IPI with Il4ra PMID:12242343
- Socs6: enables, IPI with Pik3r2 (has input Pik3r2) PMID:12052866; IPI with Pik3r1 (has input Pik3r1) PMID:12052866; IPI with Irs4 (has input Irs4) PMID:12052866; IPI with UniProtKB:Q9BYM8 PMID:16643902; 2 more
- Socs7: enables, IPI with Dab1 (has input Dab1) PMID:24210661
- Sod1: enables, IPI with Rac1 PMID:18219391; IPI with Snca PMID:26643113; IPI with Prdx5 PMID:29128334; IPI with UniProtKB:P00441 PMID:2960971
- Sod2: enables, IPI with Trp53 PMID:21909133; IPI with UniProtKB:P54099 PMID:21909133
- Sod3 (superoxide dismutase 3, extracellular): enables, IPI with Atp7a (has input Atp7a) PMID:16371425
- Sohlh1: enables, IPI with Sohlh2 (has input Sohlh2) PMID:22056784
- Sohlh2: enables, IPI with Sohlh1 (has input Sohlh1) PMID:22056784
- Son: enables, IPI with Rsrc1 (has input Rsrc1) PMID:15798186; IPI with UniProtKB:Q06455 PMID:18952841; IPI with Fyn (has input Fyn) PMID:9185665
- Sorbs1: enables, IPI with Vcl PMID:10085297; IPI with Flot1 PMID:11001060; IPI with Insm1 PMID:12079283; IPI with UniProtKB:Q9W6V6 PMID:15777793; 6 more
- Sorbs2: enables, IPI with Crkl (has input Crkl) PMID:26527617
- Sorbs3: enables, IPI with Raf1 (has input Raf1) PMID:15836771
- Sorcs1: enables, IPI with UniProtKB:Q99523 PMID:24128306
- Sorcs2: enables, IPI with Ngfr (occurs in growth cone; occurs in filopodium; occurs in neuron projection; occurs in axon) PMID:24908487; IPI with Slc1a1 PMID:30840898
- Sorcs3: enables, IPI with PR:Q62083 (has input PR:Q62083) PMID:24069373; IPI with Dlg4 (has input Dlg4) PMID:24069373; IPI with Dlg2 (has input Dlg2) PMID:24069373
- Sorl1 (sortilin-related receptor, LDLR class A repeats-containing): enables, IPI with App (occurs in cell body) PMID:16407538; IPI with Vps35 PMID:18480253; IPI with Lrp3 (has input Lrp3) PMID:19047013; IPI with Lrp2 (has input Lrp2) PMID:19047013; 7 more
- Sort1: enables, IPI with Vps35 PMID:18480253; IPI with Nradd PMID:19407813; IPI with Kcnk2 PMID:20405001; IPI with Vps35 PMID:21040701; 5 more
- Sos1: enables, IPI with Eps8 PMID:11524436; IPI with UniProtKB:P29355 PMID:14978303; IPI with UniProtKB:P26663 PMID:15767257; IPI with Spry4 (has input Spry4) PMID:16339969; 12 more
- Sos2: enables, IPI with Abi1 PMID:11003655; IPI with Grb2 PMID:15102471; IPI with Grb2 PMID:15953601; IPI with Grb2 PMID:23452850
- Sost: enables, IPI with UniProtKB:O75197 PMID:17002572; IPI with UniProtKB:O75581 PMID:17002572; IPI with Irf8 (has input Irf8) PMID:25331958
- Sostdc1: enables, IPI with Bmp6 (has input Bmp6) PMID:14623234; IPI with Bmp2 (has input Bmp2) PMID:14623234; IPI with Bmp4 (has input Bmp4) PMID:14623234; IPI with Bmp7 (has input Bmp7) PMID:14623234
- Sox1: enables, IPI with UniProtKB:P35222 PMID:15110721; IPI with Ctnnb1 PMID:15110721
- Sox10: enables, IPI with Armcx3 (has input Armcx3) PMID:19304657; IPI with Mef2c PMID:21610032; IPI with Med12 (has input Med12) PMID:23575864; IPI with Med12l (has input Med12l) PMID:23575864
